Organism: Homo sapiens
Source: Enrichr library Rummagene signatures
Set type: gene sets mined from supplementary tables of open-access papers
Resource: https://rummagene.com/

Labelled up (19):
- AHNAK2 (AHNAK nucleoprotein 2)
- ANG (angiogenin)
- ARMCX2 (armadillo repeat containing X-linked 2)
- CLGN (calmegin)
- CYP46A1 (cytochrome P450 family 46 subfamily A member 1)
- FYN (FYN proto-oncogene, Src family tyrosine kinase)
- GLRX (glutaredoxin)
- LAMA5 (laminin subunit alpha 5)
- MED25 (mediator complex subunit 25)
- OAS2 (2'-5'-oligoadenylate synthetase 2)
- PCDH9 (protocadherin 9)
- PPT2 (palmitoyl-protein thioesterase 2)
- RPL10L (ribosomal protein L10 like)
- RPS6KA5 (ribosomal protein S6 kinase A5)
- SPG21 (SPG21 abhydrolase domain containing, maspardin)
- TMSB15A (thymosin beta 15A)
- TNK1 (tyrosine kinase non receptor 1)
- VILL (villin like)
- ZNF710 (zinc finger protein 710)

Gene set: PMC7843016-pone.0246106.s007.docx-1-Ani Down TSA Up
Study: PMC7843016
